MHC class I protein binding
Gallus gallus, Gene Ontology annotations

Binding to a major histocompatibility complex class I molecule; a set of molecules displayed on cell surfaces that are responsible for lymphocyte recognition and antigen presentation.

Identifier: GO:0042288
Synonyms: major histocompatibility complex class I binding
Parent terms: is a MHC protein binding
Aspect: molecular function
Evidence codes: IBA biological aspect of ancestor; IEA electronic annotation

Genes annotated directly (4):
- ATP5B (ATP synthase, H+ transporting, mitochondrial F1 complex, beta polypeptide): enables, IEA
- MFSD6 (major facilitator superfamily domain containing 6): enables, IEA
- CD244 (CD244 molecule): enables, IBA
- CD8B (CD8B molecule): enables, IEA
